Relations of Homo sapiens CCR1 in curated interaction databases, through Pathway Commons

CCR1 interacts with A2M (BioGRID) [PMID 33961781]; A2ML1 (BioGRID) [PMID 33961781]; ABHD5 (BioGRID) [PMID 33961781]; ABI1 (BioGRID) [PMID 33961781]; ACOX1 (BioGRID) [PMID 33961781]; ACP3 (BioGRID) [PMID 33961781]; ACP7 (BioGRID) [PMID 33961781]; ACSL1 (BioGRID) [PMID 33961781]; AHSG (BioGRID) [PMID 33961781]; AKR1B10 (BioGRID) [PMID 33961781]; AKR1C2 (BioGRID) [PMID 33961781]; ALB (BioGRID) [PMID 33961781]; ALDH3A1 (BioGRID) [PMID 33961781]; ALDH4A1 (BioGRID) [PMID 33961781]; ALOX12B (BioGRID) [PMID 33961781]; ALOX15B (BioGRID) [PMID 33961781]; AMPD3 (BioGRID) [PMID 33961781]; ANKRD22 (BioGRID) [PMID 33961781]; ANXA1 (BioGRID) [PMID 33961781]; ANXA8 (BioGRID) [PMID 33961781]; ANXA9 (BioGRID) [PMID 33961781]; APCS (BioGRID) [PMID 33961781]; APOA1 (BioGRID) [PMID 33961781]; APOA2 (BioGRID) [PMID 33961781]; APOH (BioGRID) [PMID 33961781].
CCR1 interacts with ARG1 (BioGRID) [PMID 33961781]; ARHGAP1 (BioGRID) [PMID 33961781]; ARHGDIB (BioGRID) [PMID 33961781]; ARHGEF10L (BioGRID) [PMID 33961781]; ASPRV1 (BioGRID) [PMID 33961781]; ATL3 (BioGRID) [PMID 33961781]; ATP12A (BioGRID) [PMID 33961781]; ATP5F1B (IntAct/BioGRID) [PMID 28514442]; ATP6V1C2 (BioGRID) [PMID 33961781]; ATP6V1H (BioGRID) [PMID 33961781]; AZGP1 (BioGRID) [PMID 33961781]; BBOX1 (BioGRID) [PMID 33961781]; C12orf75 (IntAct/BioGRID) [PMID 28514442]; C15orf48 (BioGRID) [PMID 33961781]; C1QB (BioGRID) [PMID 33961781]; C1QC (BioGRID) [PMID 33961781]; C1orf116 (BioGRID) [PMID 33961781]; C3 (BioGRID) [PMID 33961781]; C4BPA (BioGRID) [PMID 33961781]; C5 (BioGRID) [PMID 33961781]; C8A (BioGRID) [PMID 33961781]; CALML3 (BioGRID) [PMID 33961781]; CALML5 (BioGRID) [PMID 33961781]; CAPNS2 (BioGRID) [PMID 33961781]; CASP14 (BioGRID) [PMID 33961781].
CCR1 interacts with CBR1 (BioGRID) [PMID 33961781]; CBR3 (BioGRID) [PMID 33961781]; CCL1 (DIP) [PMID 10910894, 11470772]; CCL14 (DIP/HPRD) [PMID 9687537, 11085751]; CCL15 (DIP/HPRD) [PMID 9346309]; CCL16 (DIP/HPRD) [PMID 10910894, 11470772]; CCL2 (DIP/HPRD) [PMID 8631787, 9115216]; CCL23 (BioGRID/HPRD) [PMID 9558365, 9886417]; CCL26 (HPRD) [PMID 15039444]; CCL3 (DIP/HPRD) [PMID 7545673, 7622448, 8530354, 9115216, 9169459, 9207005 and 6 more]; CCL3L1 (BioGRID/HPRD) [PMID 11449371]; CCL3L3 (BioGRID/HPRD) [PMID 11449371]; CCL4 (DIP/HPRD) [PMID 7545673, 7594543, 10910894]; CCL5 (IntAct/DIP/BioGRID/HPRD) [PMID 7545673, 7622448, 8530354, 9115216, 9289016, 9336350 and 4 more]; CCL7 (DIP/BioGRID/HPRD) [PMID 7545673, 8530354, 9336350]; CCL8 (DIP/HPRD) [PMID 9115216]; CD47 (BioGRID) [PMID 33961781]; CD59 (BioGRID) [PMID 33961781]; CD74 (IntAct/BioGRID) [PMID 28298427]; CDCA3 (IntAct/BioGRID) [PMID 28514442, 33961781]; CDSN (BioGRID) [PMID 33961781]; CFB (BioGRID) [PMID 33961781]; CFH (BioGRID) [PMID 33961781]; CHI3L1 (BioGRID) [PMID 33961781]; CKAP4 (BioGRID) [PMID 33961781].
CCR1 interacts with CKAP5 (BioGRID) [PMID 33961781]; CLIC3 (BioGRID) [PMID 33961781]; CLIP1 (BioGRID) [PMID 33961781]; CLPTM1 (BioGRID) [PMID 33961781]; CP (BioGRID) [PMID 33961781]; CPA4 (BioGRID) [PMID 33961781]; CPM (BioGRID) [PMID 33961781]; CREB3 (IntAct/HPRD) [PMID 15001559]; CRYAB (BioGRID) [PMID 33961781]; CRYBG1 (BioGRID) [PMID 33961781]; CSTA (BioGRID) [PMID 33961781]; CTSC (BioGRID) [PMID 33961781]; CTSG (BioGRID) [PMID 33961781]; CTSH (BioGRID) [PMID 33961781]; CTSV (BioGRID) [PMID 33961781]; CWH43 (BioGRID) [PMID 33961781]; CYB5A (BioGRID) [PMID 33961781]; CYB5R1 (BioGRID) [PMID 33961781]; CYB5R2 (BioGRID) [PMID 33961781]; CYP4F22 (BioGRID) [PMID 33961781]; DBNL (BioGRID) [PMID 33961781]; DEFA1 (BioGRID) [PMID 33961781]; DEFA1B (BioGRID) [PMID 33961781]; DHRS1 (BioGRID) [PMID 33961781]; DHRS7 (BioGRID) [PMID 33961781].
CCR1 interacts with DHRS9 (BioGRID) [PMID 33961781]; DNM2 (BioGRID) [PMID 33961781]; DSC3 (BioGRID) [PMID 33961781]; DSG3 (BioGRID) [PMID 33961781]; DUSP14 (BioGRID) [PMID 33961781]; DYNLL1 (BioGRID) [PMID 33961781]; EEF1A1 (BioGRID) [PMID 33961781]; EHD1 (BioGRID) [PMID 33961781]; ENDOU (BioGRID) [PMID 33961781]; EPHA2 (IntAct/BioGRID) [PMID 26186194, 28514442]; EPHX3 (BioGRID) [PMID 33961781]; EPPK1 (BioGRID) [PMID 33961781]; EPS8L1 (BioGRID) [PMID 33961781]; EPS8L2 (BioGRID) [PMID 33961781]; EVPL (BioGRID) [PMID 33961781]; F2 (BioGRID) [PMID 33961781]; FABP5 (BioGRID) [PMID 33961781]; FAM25A (BioGRID) [PMID 33961781]; FAM25C (BioGRID) [PMID 33961781]; FAM25G (BioGRID) [PMID 33961781]; FAM83H (BioGRID) [PMID 33961781]; FAN1 (IntAct/BioGRID) [PMID 28298427]; FCGBP (BioGRID) [PMID 33961781]; FCHSD1 (BioGRID) [PMID 33961781]; FGA (BioGRID) [PMID 33961781].
CCR1 interacts with FGB (BioGRID) [PMID 33961781]; FGG (BioGRID) [PMID 33961781]; FLG (BioGRID) [PMID 33961781]; FN1 (BioGRID) [PMID 33961781]; FNTB (BioGRID) [PMID 33961781]; GAP43 (IntAct/BioGRID) [PMID 26186194, 28514442, 33961781]; GC (BioGRID) [PMID 33961781]; GDPD3 (BioGRID) [PMID 33961781]; GJB2 (BioGRID) [PMID 33961781]; GLTP (BioGRID) [PMID 33961781]; GLUL (BioGRID) [PMID 33961781]; GM2A (BioGRID) [PMID 33961781]; GNA13 (BioGRID) [PMID 26186194]; GNA14 (HPRD) [PMID 8626727]; GNAQ (BioGRID) [PMID 26186194]; GNG10 (IntAct/BioGRID) [PMID 26186194, 28514442]; GPX3 (BioGRID) [PMID 33961781]; GRAMD1A (IntAct/BioGRID) [PMID 28298427]; GSDMA (BioGRID) [PMID 33961781]; GSTK1 (BioGRID) [PMID 33961781]; GSTM1 (BioGRID) [PMID 33961781]; GSTM3 (BioGRID) [PMID 33961781]; H1-5 (BioGRID) [PMID 33961781]; H2AC20 (BioGRID) [PMID 33961781]; H2AC21 (BioGRID) [PMID 33961781].
CCR1 interacts with H3-3A (BioGRID) [PMID 33961781]; H3-3B (BioGRID) [PMID 33961781]; H3-7 (BioGRID) [PMID 33961781]; H3C13 (BioGRID) [PMID 33961781]; H3C14 (BioGRID) [PMID 33961781]; H3C15 (BioGRID) [PMID 33961781]; HAL (BioGRID) [PMID 33961781]; HEPHL1 (BioGRID) [PMID 33961781]; HIP1R (BioGRID) [PMID 33961781]; HMGCS1 (BioGRID) [PMID 33961781]; HMOX1 (BioGRID) [PMID 33961781]; HMOX2 (BioGRID) [PMID 33961781]; HNRNPU (IntAct/BioGRID) [PMID 30021884]; HP (BioGRID) [PMID 33961781]; HPGD (BioGRID) [PMID 33961781]; HPSE (BioGRID) [PMID 33961781]; HPX (BioGRID) [PMID 33961781]; HRAS (BioGRID) [PMID 33961781]; HRG (BioGRID) [PMID 33961781]; HSPB8 (BioGRID) [PMID 33961781]; IDH2 (BioGRID) [PMID 33961781]; IGHM (BioGRID) [PMID 33961781]; IGLC2 (BioGRID) [PMID 33961781]; IGLL5 (BioGRID) [PMID 33961781]; IL1RN (BioGRID) [PMID 33961781].
CCR1 interacts with IL36A (BioGRID) [PMID 33961781]; IL36G (BioGRID) [PMID 33961781]; IL36RN (BioGRID) [PMID 33961781]; IMPA2 (BioGRID) [PMID 33961781]; INPP1 (BioGRID) [PMID 33961781]; ITIH1 (BioGRID) [PMID 33961781]; ITIH2 (BioGRID) [PMID 33961781]; ITIH4 (BioGRID) [PMID 33961781]; ITPA (BioGRID) [PMID 33961781]; ITSN2 (BioGRID) [PMID 33961781]; IVL (BioGRID) [PMID 33961781]; JAK1 (HPRD) [PMID 14674010]; JCHAIN (BioGRID) [PMID 33961781]; JUP (BioGRID) [PMID 33961781]; KCTD4 (BioGRID) [PMID 33961781]; KIF13A (BioGRID) [PMID 33961781]; KIF13B (BioGRID) [PMID 33961781]; KLK10 (BioGRID) [PMID 33961781]; KLK11 (BioGRID) [PMID 33961781]; KLK13 (BioGRID) [PMID 33961781]; KLK6 (BioGRID) [PMID 33961781]; KLK7 (BioGRID) [PMID 33961781]; KLK9 (BioGRID) [PMID 33961781]; KNG1 (BioGRID) [PMID 33961781]; KPRP (BioGRID) [PMID 33961781].
CCR1 interacts with LAMTOR4 (BioGRID) [PMID 26186194]; LCN2 (BioGRID) [PMID 33961781]; LCP1 (BioGRID) [PMID 33961781]; LENG1 (IntAct/BioGRID) [PMID 26186194, 28514442]; LETMD1 (IntAct/BioGRID) [PMID 28298427]; LGALS7 (BioGRID) [PMID 33961781]; LGALS7B (BioGRID) [PMID 33961781]; LGALSL (BioGRID) [PMID 33961781]; LRG1 (BioGRID) [PMID 33961781]; LTF (BioGRID) [PMID 33961781]; LY6G6C (BioGRID) [PMID 33961781]; LYPLA1 (BioGRID) [PMID 33961781]; LYPLA2 (BioGRID) [PMID 33961781]; MAB21L4 (BioGRID) [PMID 33961781]; MACROH2A1 (BioGRID) [PMID 33961781]; MAP2K3 (BioGRID) [PMID 33961781]; MBP (IntAct/BioGRID) [PMID 28298427]; MCTS1 (BioGRID) [PMID 33961781]; MPO (BioGRID) [PMID 33961781]; NAGK (BioGRID) [PMID 33961781]; NAMPT (BioGRID) [PMID 33961781]; NAPA (BioGRID) [PMID 33961781]; NCCRP1 (BioGRID) [PMID 33961781]; NDRG1 (BioGRID) [PMID 33961781]; NDRG2 (BioGRID) [PMID 33961781].
CCR1 interacts with NEU2 (BioGRID) [PMID 33961781]; NFKB1 (BioGRID) [PMID 33961781]; NIBAN2 (BioGRID) [PMID 33961781]; NLRP10 (BioGRID) [PMID 33961781]; NLRX1 (BioGRID) [PMID 33961781]; NSDHL (BioGRID) [PMID 33961781]; NT5C3A (BioGRID) [PMID 33961781]; OASL (BioGRID) [PMID 33961781]; ORM1 (BioGRID) [PMID 33961781]; OSTF1 (BioGRID) [PMID 33961781]; OTUB2 (BioGRID) [PMID 33961781]; OXSR1 (BioGRID) [PMID 33961781]; PAG1 (IntAct/BioGRID) [PMID 26186194, 28514442, 33961781]; PCYOX1 (BioGRID) [PMID 33961781]; PGM2 (BioGRID) [PMID 33961781]; PI3 (BioGRID) [PMID 33961781]; PI4K2A (BioGRID) [PMID 33961781]; PICALM (BioGRID) [PMID 33961781]; PKP1 (BioGRID) [PMID 33961781]; PKP3 (BioGRID) [PMID 33961781]; PLA2G4B (BioGRID) [PMID 33961781]; PLA2G4D (BioGRID) [PMID 33961781]; PLA2G4E (BioGRID) [PMID 33961781]; PLBD1 (BioGRID) [PMID 33961781]; PLCXD1 (BioGRID) [PMID 33961781].
CCR1 interacts with PLG (BioGRID) [PMID 33961781]; PLP2 (BIND/IntAct/BioGRID/HPRD) [PMID 15474493, 33961781]; PLS1 (BioGRID) [PMID 33961781]; PLS3 (BioGRID) [PMID 33961781]; PMVK (BioGRID) [PMID 33961781]; POF1B (BioGRID) [PMID 33961781]; POR (BioGRID) [PMID 33961781]; PPCS (BioGRID) [PMID 33961781]; PPFIBP2 (BioGRID) [PMID 33961781]; PPIA (BioGRID) [PMID 33961781]; PPIB (BioGRID) [PMID 33961781]; PPIC (BioGRID) [PMID 33961781]; PPL (BioGRID) [PMID 33961781]; PPP1R13L (BioGRID) [PMID 33961781]; PPP2R5A (BioGRID) [PMID 33961781]; PPP2R5B (BioGRID) [PMID 33961781]; PPP2R5C (BioGRID) [PMID 33961781]; PPP2R5D (BioGRID) [PMID 33961781]; PPP4R1 (BioGRID) [PMID 33961781]; PRNP (IntAct/BioGRID) [PMID 28298427]; PRTN3 (BioGRID) [PMID 33961781]; PSMB8 (BioGRID) [PMID 33961781]; PSMD10 (BioGRID) [PMID 33961781]; PTBP3 (BioGRID) [PMID 33961781]; PURB (BioGRID) [PMID 33961781].
CCR1 interacts with PYCARD (BioGRID) [PMID 33961781]; QSOX1 (IntAct/BioGRID) [PMID 28298427]; RAB14 (BioGRID) [PMID 33961781]; RAB18 (BioGRID) [PMID 33961781]; RAB21 (BioGRID) [PMID 33961781]; RAB27B (BioGRID) [PMID 33961781]; RAB3D (BioGRID) [PMID 33961781]; RAB5A (BioGRID) [PMID 33961781]; RAB5B (BioGRID) [PMID 33961781]; RDH12 (BioGRID) [PMID 33961781]; RER1 (BioGRID) [PMID 33961781]; RHOA (BioGRID) [PMID 33961781]; RHOG (BioGRID) [PMID 33961781]; RNASE7 (BioGRID) [PMID 33961781]; S100A11 (BioGRID) [PMID 33961781]; S100A2 (BioGRID) [PMID 33961781]; S100A7 (BioGRID) [PMID 33961781]; S100A7A (BioGRID) [PMID 33961781]; S100A8 (BioGRID) [PMID 33961781]; S100A9 (BioGRID) [PMID 33961781]; S100P (BioGRID) [PMID 33961781]; SAR1B (BioGRID) [PMID 33961781]; SBSN (BioGRID) [PMID 33961781]; SCEL (BioGRID) [PMID 33961781]; SDR16C5 (BioGRID) [PMID 33961781].
CCR1 interacts with SDR9C7 (BioGRID) [PMID 33961781]; SEC11A (BioGRID) [PMID 33961781]; SERPINA1 (BioGRID) [PMID 33961781]; SERPINA3 (BioGRID) [PMID 33961781]; SERPINB13 (BioGRID) [PMID 33961781]; SERPINB2 (BioGRID) [PMID 33961781]; SERPINB3 (BioGRID) [PMID 33961781]; SERPINB4 (BioGRID) [PMID 33961781]; SERPINB7 (BioGRID) [PMID 33961781]; SERPINB8 (BioGRID) [PMID 33961781]; SERPINF2 (BioGRID) [PMID 33961781]; SERPING1 (BioGRID) [PMID 33961781]; SETD7 (BioGRID) [PMID 26186194]; SFN (BioGRID) [PMID 33961781]; SH3GL1 (BioGRID) [PMID 33961781]; SIGMAR1 (BioGRID) [PMID 33961781]; SLK (BioGRID) [PMID 33961781]; SMPD3 (BioGRID) [PMID 33961781]; SPINK5 (BioGRID) [PMID 33961781]; SPRR1A (BioGRID) [PMID 33961781]; SPRR1B (BioGRID) [PMID 33961781]; SPRR2A (BioGRID) [PMID 33961781]; SPRR2D (BioGRID) [PMID 33961781]; SPRR2E (BioGRID) [PMID 33961781]; SPTBN2 (BioGRID) [PMID 33961781].
CCR1 interacts with STAT1 (HPRD) [PMID 14674010]; STAT3 (BioGRID/HPRD) [PMID 14674010, 33961781]; STK24 (BioGRID) [PMID 33961781]; STS (BioGRID) [PMID 33961781]; STX12 (BioGRID) [PMID 33961781]; STXBP2 (IntAct/BioGRID) [PMID 28514442, 33961781]; SULT2B1 (BioGRID) [PMID 33961781]; TCAF2 (BioGRID) [PMID 33961781]; TF (BioGRID) [PMID 33961781]; TGM1 (BioGRID) [PMID 33961781]; TGM3 (BioGRID) [PMID 33961781]; TIGAR (BioGRID) [PMID 33961781]; TJP1 (BioGRID) [PMID 33961781]; TJP2 (BioGRID) [PMID 33961781]; TMEFF1 (IntAct/BioGRID) [PMID 28298427]; TMEM40 (BioGRID) [PMID 33961781]; TMX1 (IntAct/BioGRID) [PMID 32296183]; TPP2 (BioGRID) [PMID 33961781]; TPRG1 (BioGRID) [PMID 33961781]; TPST1 (HPRD) [PMID 17558413]; TPST2 (HPRD) [PMID 17558413]; TREX2 (BioGRID) [PMID 33961781]; TRIM16 (BioGRID) [PMID 33961781]; TRIM29 (BioGRID) [PMID 33961781]; TTC39B (BioGRID) [PMID 33961781].
CCR1 interacts with TTLL12 (BioGRID) [PMID 33961781]; TTR (BioGRID) [PMID 33961781]; TUFT1 (BioGRID) [PMID 33961781]; TYMP (BioGRID) [PMID 33961781]; UBA6 (BioGRID) [PMID 33961781]; UBL3 (BioGRID) [PMID 33961781]; UFC1 (BioGRID) [PMID 33961781]; UFL1 (BioGRID) [PMID 33961781]; UGP2 (BioGRID) [PMID 33961781]; UPP1 (BioGRID) [PMID 33961781]; USO1 (BioGRID) [PMID 33961781]; VIM (BioGRID) [PMID 33961781]; VPS37C (BioGRID) [PMID 33961781]; VTN (BioGRID) [PMID 33961781]; YES1 (IntAct/BioGRID) [PMID 26186194, 28514442]; YOD1 (BioGRID) [PMID 33961781]; ZNF185 (BioGRID) [PMID 33961781].